PADI2 (peptidyl arginine deiminase 2)
Homo sapiens, ChIP-Atlas target genes

Method: ChIP-seq peaks within 1 kb of the transcription start site, averaged over public experiments; at most 1,000 genes are listed

Genes ranked by mean peak score (76):
- MTRNR2L8 (MT-RNR2 like 8 (pseudogene))
- MTRNR2L2 (MT-RNR2 like 2 (pseudogene))
- ZBTB4 (zinc finger and BTB domain containing 4)
- POLR2A (RNA polymerase II subunit A)
- R3HDM4 (R3H domain containing 4)
- SEMA3D (semaphorin 3D)
- SLCO1A2 (solute carrier organic anion transporter family member 1A2)
- ELAPOR2 (endosome-lysosome associated apoptosis and autophagy regulator family member 2)
- OR2AE1 (olfactory receptor family 2 subfamily AE member 1)
- PRKAR1A (protein kinase cAMP-dependent type I regulatory subunit alpha)
- SPATA16 (spermatogenesis associated 16)
- PRKDC (protein kinase, DNA-activated, catalytic subunit)
- RGPD2 (RANBP2 like and GRIP domain containing 2)
- RGPD1 (RANBP2 like and GRIP domain containing 1)
- FOXD4 (forkhead box D4)
- B3GALNT1 (beta-1,3-N-acetylgalactosaminyltransferase 1 (Globoside blood group))
- TTC6 (tetratricopeptide repeat domain 6)
- TTLL1 (TTL family tubulin polyglutamylase complex subunit L1)
- MS4A8 (membrane spanning 4-domains A8)
- LONP1 (lon peptidase 1, mitochondrial)
- CATSPERD (catsper channel auxiliary subunit delta)
- MTRNR2L9 (MT-RNR2 like 9 (pseudogene))
- IL1RAP (interleukin 1 receptor accessory protein)
- CADM2 (cell adhesion molecule 2)
- CDIN1 (CDAN1 interacting nuclease 1)
- SPMIP7 (sperm microtubule inner protein 7)
- CLASP2 (cytoplasmic linker associated protein 2)
- CEP70 (centrosomal protein 70)
- SELE (selectin E)
- GPHRA (golgi pH regulator A)
- SEMA4F (ssemaphorin 4F)
- ALG1L1P (ALG1 like 1, pseudogene)
- PRKG2 (protein kinase cGMP-dependent 2)
- MLH3 (mutL homolog 3)
- IL31RA (interleukin 31 receptor A)
- KDM4A (lysine demethylase 4A)
- KCNK2 (potassium two pore domain channel subfamily K member 2)
- LGR6 (leucine rich repeat containing G protein-coupled receptor 6)
- EDAR (ectodysplasin A receptor)
- TFDP1 (transcription factor Dp-1)
- CHRM3 (cholinergic receptor muscarinic 3)
- GABRR1 (gamma-aminobutyric acid type A receptor subunit rho1)
- PCDHA12 (protocadherin alpha 12)
- GLRX2 (glutaredoxin 2)
- DBNDD2 (dysbindin domain containing 2)
- ZNF461 (zinc finger protein 461)
- SHE (Src homology 2 domain containing E)
- KRTAP9-8 (keratin associated protein 9-8)
- FOXD4L5 (forkhead box D4 like 5)
- ZNF221 (zinc finger protein 221)
- SCP2 (sterol carrier protein 2)
- KIF1B (kinesin family member 1B)
- FGF12 (fibroblast growth factor 12)
- ADD3 (adducin 3)
- SLC7A14 (solute carrier family 7 member 14)
- AOPEP (aminopeptidase O (putative))
- OR13C8 (olfactory receptor family 13 subfamily C member 8)
- MGAT4C (MGAT4 family member C)
- KRTAP9-9 (keratin associated protein 9-9)
- KRTAP9-3 (keratin associated protein 9-3)
- KRTAP1-1 (keratin associated protein 1-1)
- FOCAD (focadhesin)
- MINK1 (misshapen like kinase 1)
- DNAAF11 (dynein axonemal assembly factor 11)
- CTHRC1 (collagen triple helix repeat containing 1)
- MECOM (MDS1 and EVI1 complex locus)
- CCDC39 (coiled-coil domain 39 molecular ruler complex subunit)
- ZMAT3 (zinc finger matrin-type 3)
- POC5 (POC5 centriolar protein)
- PLA2G4A (phospholipase A2 group IVA)
- DDX1 (DEAD-box helicase 1)
- ANGPT1 (angiopoietin 1)
- FBXL2 (F-box and leucine rich repeat protein 2)
- ACTRT3 (actin related protein T3)
- OR10G9 (olfactory receptor family 10 subfamily G member 9)
- ZNF567 (zinc finger protein 567)
